Organism: Homo sapiens
Source: Harmonizome dataset HPO Gene-Disease Associations
Set type: phenotype
Association: gene-phenotype associations by mapping disease genes to disease phenotypes
Measurement: association by data aggregation

Genes (21):
CLDN16 AQP2 BSND KCNJ1 SLC12A1 CLCNKB CLCNKA CYP24A1 CASR NPHP3 TMEM67 SARS2 NPHP4 FAM20A KCNJ5 KCNJ10 CTNS SLC12A3 AVPR2 SLC5A2 NPHP1

Gene list: polyuria
An increased rate of urine production. (Human Phenotype Ontology, HP_0000103)
Link: http://compbio.charite.de/hpoweb/showterm?id=HP:0000103
